reproductive system physiology variant
Caenorhabditis elegans, WormEnrichr library Phenotype AutoRIF

Set type: genes linked to the term through PubMed papers that mention both

Genes (20):
ceh-22, clh-3, cpar-1, epi-1, glr-1, hcp-3, his-71, his-72, hpl-1, hpl-2, htas-1, htz-1, lin-13, mys-1, mys-2, sep-1, sol-1, sol-2, unc-52, utx-1
